hereditary hemorrhagic telangiectasia
Rattus norvegicus, Alliance of Genome Resources disease annotations

A vascular disease characterized by the presence of multiple arteriovenous malformations that lack intervening capillaries and result in direct connections between arteries and veins.

Identifier: DOID:1270
Synonyms: hereditary hemorrhagic telangiectasia of Rendu, Osler, and Weber; HHT; ORW Disease; Osler's disease; Osler disease; Osler-Rendu disease
Parent terms: is a autosomal dominant disease; is a telangiectasis; is a vascular hemostatic disease; is a Vascular Malformations
Child terms with annotated genes: juvenile polyposis-hereditary hemorrhagic telangiectasia syndrome (1)
Evidence codes: IEA electronic annotation

Associated genes (7):
- Eng (endoglin): implicated via orthology, IEA based on ENG (Hsa), Eng (Mmu), eng (Dre)
- Acvrl1 (activin A receptor like type 1): implicated via orthology, IEA based on ACVRL1 (Hsa), Acvrl1 (Mmu)
- Gdf2 (growth differentiation factor 2): implicated via orthology, IEA based on GDF2 (Hsa)
- Smad4 (SMAD family member 4): implicated via orthology, IEA based on SMAD4 (Hsa)
- Bmp10 (bone morphogenetic protein 10): implicated via orthology, IEA based on bmp10 (Dre)
- Tnf (tumor necrosis factor): marker via orthology, IEA based on TNF (Hsa)
- Tgfb1 (transforming growth factor, beta 1): marker via orthology, IEA based on TGFB1 (Hsa)
